Organism: Macaca mulatta
Source: Gene Ontology annotations
Aspect: molecular function
Evidence codes: IBA biological aspect of ancestor; IEA electronic annotation

Genes annotated directly (6):
- SNRNP70 (small nuclear ribonucleoprotein U1 subunit 70): enables, IEA; IBA
- SNRPC (small nuclear ribonucleoprotein polypeptide C): enables, IEA
- ISG20 (interferon stimulated exonuclease gene 20): enables, IEA
- GEMIN5 (gem nuclear organelle associated protein 5): enables, IEA
- SNRPB2 (small nuclear ribonucleoprotein polypeptide B2): enables, IBA
- SNRPA (small nuclear ribonucleoprotein polypeptide A): enables, IBA; IEA

GO term: U1 snRNA binding
Binding to a U1 small nuclear RNA (U1 snRNA).
Identifier: GO:0030619
Parent terms: is a snRNA binding
